Organism: Rattus norvegicus
Source: Gene Ontology annotations
Aspect: biological process
Evidence codes: ISO sequence orthology; ISS sequence or structural similarity

Genes annotated directly (3):
- Hes5 (hes family bHLH transcription factor 5): acts upstream of or within, ISO | involved in, ISS
- Nfe2l1 (NFE2 like bZIP transcription factor 1): acts upstream of or within, ISO
- Nrg1 (neuregulin 1): acts upstream of or within, ISO

Further genes annotated to more specific terms (15):
- Gcm1 (glial cells missing transcription factor 1)
- Nfib (nuclear factor I/B)
- Ntf3 (neurotrophin 3)
- Tal1 (TAL bHLH transcription factor 1, erythroid differentiation factor)
- Nkx2-2 (NK2 homeobox 2)
- Ascl1 (achaete-scute family bHLH transcription factor 1)
- Ctnnb1 (catenin beta 1)
- Sox6 (SRY-box transcription factor 6)
- Smarca4 (SWI/SNF related BAF chromatin remodeling complex subunit ATPase 4)
- Nfix (nuclear factor I X)
- Pax6 (paired box 6)
- Nfia (nuclear factor I/A)
- Sox9 (SRY-box transcription factor 9)
- Olig2 (oligodendrocyte transcription factor 2)
- Sox8 (SRY-box transcription factor 8)

GO term: glial cell fate commitment
The process in which the developmental fate of a cell becomes restricted such that it will develop into a glial cell.
Identifier: GO:0021781
Parent terms: is a cell fate commitment; part of glial cell differentiation
Child terms with annotated genes: glial cell fate determination (3); oligodendrocyte cell fate commitment (5); glial cell fate specification (8); astrocyte fate commitment (4)
